Gene list: vascular cancer cell
Species: Homo sapiens
Database: Harmonizome dataset TISSUES Text-mining Tissue Protein Expression Evidence Scores
Set type: tissue
Association: protein-tissue associations from automated text-mining of biomedical literature
Measurement: association by text-mining

Genes (38):
AJUBA COL18A1 HOXA5 CTSL NOX4 ALCAM THBS2 CDH5 BMPR1A TIE1 HAS1 IGF2R HNRNPD DICER1 BIRC5 FLT1 RICTOR ANGPT2 ANGPT1 KLF2 PCNA CCL2 AKT1 KAT2B CDH2
IGF2 RNASE2 MAPK8 PGF NOS3 FLT4 MPL PDPN HBA1 THPO HBA2 HIF1A FGF2
